Transcription factor: HOXA11 (homeobox A11)
Species: Homo sapiens
Database: ChEA3 tissue library, prostate
Content: genes co-expressed with the factor in samples of this tissue

Co-expressed genes (300):
HOXA10 ABHD16A HOXA9 SMO C6orf47 PRIM2 ILK CATSPERZ TMEM139 VPS11 RIOX1 HOXB2 ORAI3 KCNE5 RP11-903H12.5 TRDC TRIOBP ST6GALNAC6 RPL13P12 HOXA7 RP11-145E5.5 GS1-259H13.13 EVX1 ALPP IFITM4P
KLF17P2 LA16C-60G3.6 AP002884.2 WHR1B RPSAP41 AC010642.2 HOXA6 SPTLC1P1 RNASE4 TCP10L SAA2-SAA4 SIGLEC6 RP11-215A19.2 AC023908.1 CDX1 TCAF2P1 ABCB1 CYP4F24P SIGLEC22P CHMP4A ZCCHC18 RP11-727A23.1 GOLGA2P2Y RP13-33H18.1 UPK1A
TSSK2 POLR1H RP11-536C10.20 HCG27 MRPL42P4 IGKJ1 E2F4 PFN1P3 NRN1L CALHM6 RP11-64D22.5 EEF1DP2 AC055876.1 CSPG4P5 SSPN CCDC33 IGFBP7 CAPN3 RFPL1 WFIKKN2 SASH3 ANKFN1 TSSK1B RP11-756A22.7 IGKJ2
RP11-403P17.5 RP11-343C2.7 REG3A RP11-536C10.12 NUP210P3 AC073135.8 CICP6 AC093724.2 ARSLP1 TMEM247 CTD-2547E10.6 PYY2 BPIFB9P GLUD1P6 AC025263.3 AC007228.8 FAM90A2P SPDYE18 XX-FW81066F1.2 CSH1 RP11-369J21.13 ALPI PPP1R2P1 RP5-937E21.8 OR2A1
RP11-15B24.3 DEFB109D RAB40AL DEFB131A PARP4P3 RP11-382B18.5 TRGV5 RP11-119D9.4 GBGT1 RP11-303G3.6 FIGNL2 RP1-172N19.1 LDC1P RP4-614O4.11 RP11-506K19.1 GPR79P RP11-192I24.1 AC093063.2 RP11-182J1.14 RP11-23J9.6 TRGV1 LILRA4 RP11-433C9.3 RP11-1221G12.2 AC004381.8
RP11-402G3.5 CTD-2313N18.7 RP11-392E22.5 CLDN34 AC005779.2 DEFB109B RP11-586K12.13 GOLGA8M RP11-697N18.3 HSFY2 OR2A42 RP11-605P22.1 ENPP7P1 FAM86HP CHST4 SMIM2 RP11-844P9.2 RP11-77K12.5 RP13-228J13.10 OR8T1P AP000347.4 BMS1P21 RP11-212P7.1 BCRP7 AC090774.2
MIPEPP3 NPM1P23 CSH2 OR6E1P LMOD1 AP005242.1 RP11-481L19.3 RPL23AP51 AL365273.1 FGF10 CTD-2285G11.1 GRIFIN CTD-2649C14.1 RCN1P2 RAB28P5 HCG22 IDSP1 TEX21P AC009120.3 RP1-172H20.4 TBC1D26 AP000304.12 CICP4 HAND2 GS1-600G8.4
KRT8P47 RP13-210D15.4 DMBT1 INHCAP PGA5 MYL9 REP15 ENPP7P7 MRPL35P3 RP11-141C7.5 RP11-157L3.6 FAM238A UBE2Q2P11 LGR5 PTCHD3P1 RP11-23J9.7 RP11-404P21.9 GS1-124K5.8 FAM187B2P SULT1A2 RP11-403I13.4 RP11-407P15.1 RP11-402G3.3 RP11-343C2.9 IFNWP19
RBMY2BP ADAD2 FAM86KP RP11-236F9.2 C5orf67 HOXB4 OR5AH1P OS9 RP11-727A23.8 DRICH1 RP11-123K3.4 RP11-193F5.4 ESRRAP2 ANKRD62P1 RP11-166N6.3 GOLGA8O ADAM12 RP11-474N8.9 RP11-885B4.2 MRPS31P4 RP11-342A23.1 XXBAC-BPG181B23.6 OR7E12P RP11-403F21.4 OR7E101P
CTB-161M19.2 ANTXRLP1 RP11-795F19.5 KIZ RP11-141C7.2 FAM74A3 CCNQ CCL27 RP4-809F18.1 CYP4A26P UBE2Q2P16 NINJ2 PPP1R2P4 IL21 SIGLEC17P RP11-100G15.10 ENPP7P3 OR5BT1P NME2P1 RP3-370M22.8 HLA-J GPAA1P1 ATE1OSP RP11-81A22.5 BMS1P3
BAHD1 FAM86FP SYNJ2BP-COX16 CLCP1 PGBD4P3 UBE2Q2P6 LGALS9 MTTP ENDOU ADGRG3 BMS1P7 RP11-106M3.2 CTXN2 GAPDHS RP11-98L5.5 PDE4DIPP4 GCSHP3 CTD-2666L21.1 ATXN3L SDHAP1 PRSS51 TINCR RP11-508N22.9 TRGV4 ULK4P1
ACKR5 TMEM98 RP11-214K3.25 AC016582.2 SMURF2P1 ZNF705A DASS-23B5.1 LA16C-306E5.2 MICE KRT18P4 C3orf85 RP1-37E16.12 TRIL IDI2 RP11-505K9.4 TRAV8-3 ZBTB45P1 CSPG4P13 RP11-96C23.11 CYP2G1P ACOT6 PTP4A1P6 UBE2L4 ATG101 AGAP13P
